# ZNF607 (zinc finger protein 607)

Organism: Homo sapiens
Source: ChEA3, Enrichr query co-occurrence library
Content: the 300 genes that most often appear with the factor in gene lists submitted for enrichment analysis

Co-occurring genes (299):
EGR1, ZNF420, ZFP30, NCOA3, ZNF585B, ZNF529, ZNF585A, LRIG1, ZFP14, ZNF573, ZNF570, ARHGAP42, ZNF566, ZNF569, ZFP82, ZNF571, ZNF43, HOOK2, ZNF594, ZNF461, ZNF682, CHEK2, PKN1, ZNF320, BHLHE40,
ZNF493, ZNF567, ZNF345, ZNF253, ZNF382, ZNF83, ZNF91, ZNF260, ZNF626, ZNF470, ZNF415, PXDN, ZNF568, ZNF256, ZNF610, MELTF, ZNF544, ZNF605, ZNF606, ZNF525, POLR1G, ZNF615, ZNF616, ZNF429, ZNF793,
AURKB, ABCB1, ZNF107, ZNF790, ZSCAN18, ZNF528, PLPPR3, SMIM29, ZNF850, FGFR1, ZNF468, ZNF738, ZNF28, ZIK1, ZNF480, KIT, ZNF14, ZNF93, ZNF527, HOOK1, ZNF551, ENPP5, PIGU, ZNF681, CPA4,
ZNF284, ZNF135, ZNF772, ZNF675, ZNF614, ZNF611, NEURL1, ZNF680, DDR2, PRKCSH, ZNF138, ZNF329, PDPK1, FZD9, ZNF737, ZNF283, ZNF440, ZNF30, CHD6, NFE2L3, ZNF829, ZNF383, PTP4A3, ADM, POPDC1,
ZNF485, ZNF577, ZNF600, ZNF134, HHAT, ZNF302, ZFP62, ZNF141, ZNF232, FANCA, ITPR2, DNMT3A, CELSR1, LCOR, ZNF227, ZNF136, PMAIP1, ZNF608, ZNF667, ZNF431, ITM2C, ZNF347, ZNF875, ZNF404, ZNF780A,
ZNF572, ZNF845, CYBRD1, ZNF786, DST, POLR1B, DLEC1, ZNF711, ZNF234, ZNF300, CYP21A2, SATB1, ZNF331, GPR19, ZNF780B, ZNF229, ZNF101, ZNF486, FEM1C, ZNF540, EPRS1, GPT2, ZNF781, ZNF776, ZNF844,
PCDHB16, ZNF701, NAV2, ATAD5, PNPLA3, ZNF583, SERPINB8, CCND2, DDIT4, ZNF160, ZNF502, ZNF700, PEG10, CARMIL1, SGK3, CXCL10, XK, BCL11A, ZNF45, ZNF416, ZNF248, ZNF100, AHNAK, DDAH1, VSIG2,
ZNF266, ZNF85, ZNF559, ZNF763, GDF15, TGFBR3, PAIP2B, ACVR2B, AKR1B1, STOX1, ALDH5A1, KIF21A, NDRG1, SLC26A2, ZNF549, ZNF613, ZNF10, ZNF419, JAG1, PDE4DIP, NFIB, RAB3B, NEDD4L, IMPA2, ZNF84,
ZNF649, MEIS2, SYNE1, WDR35, ARHGEF3, CYP1B1, DUSP5, ZNF506, TOP2A, EPCAM, ZNF350, CD44, RAB11FIP1, COL5A1, PLEKHA5, MLF2, TET1, PIK3R1, ZNF678, ZFP69B, ZNF254, ZNF555, ZNF814, ZNF17, ZNF880,
ZNF222, ZNF181, FNBP1L, PRSS23, FZR1, GNPDA1, TNFRSF21, TCF7L2, ZNF239, ZNF749, E2F5, ZFP28, NRP1, AKAP12, TRIB1, MYC, MSH2, ZNF175, ZNF223, ZNF623, ZNF443, ZNF836, CABLES1, DTL, ZFP37,
OSER1, ADD3, METAP2, ZNF813, CCN2, MCM3, LPAR1, IGF1R, LSR, RORA, ZFP3, TC2N, SLAIN1, LTBP1, HMGA1, ZNF665, CHAF1B, DHX15, LAMC2, KIF5C, MEGF6, SEMA3C, SPINT2, IRS2, ZFP90,
PMEL, COCH, FOS, VCAN, CBS, RNF141, ZNF708, ZNF519, AFF3, IGFBP5, NFIA, PLAG1, CADPS2, ENPP4, POLR2D, TFAP2A, NREP, ZNF268, FLNC, INHBB, NR6A1, THBS1, FHDC1, INSIG1
